Phenotype: increased urine pH
Species: Mus musculus
Database: Mouse Genome Informatics, Mammalian Phenotype annotations of single-gene genotypes
Description: increased urine alkalinity
Identifier: MP:0009349
Synonyms: alkaline urine
Parent terms: is a abnormal urine pH

Genes whose perturbation gives this phenotype (13):
- F2r (coagulation factor II thrombin receptor): F2r<tm1Ajc>/F2r<tm1Ajc> PMID:25460576
- Slc26a7 (solute carrier family 26, member 7): Slc26a7<tm1Sole>/Slc26a7<tm1Sole> PMID:19723628
- Slc4a1 (solute carrier family 4 (anion exchanger), member 1): Slc4a1<tm1Llp>/Slc4a1<tm1Llp> PMID:17409310
- Rhcg (Rh family C glycoprotein): Rhcg<tm1Ibmm>/Rhcg<tm1Ibmm> PMID:19020613; Rhcg<tm1Tigm>/Rhcg<+> PMID:23281477
- Upk3a (uroplakin 3A): Upk3a<tm1Tsun>/Upk3a<tm1Tsun> PMID:11085999
- Slc16a10 (solute carrier family 16 (monocarboxylic acid transporters), member 10): Slc16a10<m1Ingm>/Slc16a10<m1Ingm> PMID:23045339
- Atp6v1b1 (ATPase, H+ transporting, lysosomal V1 subunit B1): Atp6v1b1<tm1Choo>/Atp6v1b1<tm1Choo> PMID:16174750; Atp6v1b1<vtx>/Atp6v1b1<vtx> PMID:28934385
- Slc12a7 (solute carrier family 12, member 7): Slc12a7<tm1Tjj>/Slc12a7<tm1Tjj> PMID:11976689
- Nos1 (nitric oxide synthase 1, neuronal): Nos1<tm1Plh>/Nos1<tm1Plh> PMID:10966931
- Ca2 (carbonic anhydrase 2): Car2<tm1(KOMP)Vlcg>/Car2<tm1(KOMP)Vlcg> PMID:25143453
- Foxi1 (forkhead box I1): Foxi1<tm1Sven>/Foxi1<tm1Sven> PMID:15173882
- Ncoa7 (nuclear receptor coactivator 7): Ncoa7<em1Pelo>/Ncoa7<em1Pelo> PMID:33340069
- Nos2 (nitric oxide synthase 2, inducible): Nos2<tm1Lau>/Nos2<tm1Lau> PMID:10966931
